Organism: Homo sapiens
Source: Enrichr library Rummagene signatures
Set type: gene sets mined from supplementary tables of open-access papers
Resource: https://rummagene.com/

Labelled up (940):
ABCA2, ABCA9, ABCC2, ABCC3, ABCF2, ABCF2-H2BK1, ABCG1, ABLIM3, ACACA, ACP1, ACSL5, ACTA2, ACVRL1, ADAM12, ADAMTS2, ADAMTS5, ADAP2, ADGRL3, ADH4, AFF3, AFF4, AGFG1, AGPAT4, AGR2, AHNAK,
AHNAK2, AHR, AIF1, AKAP13, AKAP17A, AKAP17BP, AKAP5, AKT3, ALDOA, ALG13, ALPG, ALPI, ALPP, ANGPTL2, ANGPTL8, ANK2, ANKRD11, ANKRD35, ANKRD9, ANO1, ANTXR1, ANTXR2, ANXA1, AP1G2, AP2A1,
APBB2, APOD, APOE, APOL1, APOL2, AREG, ARFRP1, ARHGAP19, ARHGAP26, ARHGAP27, ARHGAP9, ARHGDIB, ARHGEF10, ARMC5, ARMCX5, ARMH1, ARMH4, ARPC1B, ARRDC2, ASAP3, ASPN, ATCAY, ATF1, ATF5, ATG16L1,
ATG16L2, ATOH1, ATP10B, ATP1A2, ATP2C1, ATP8B4, ATXN1, AUTS2, B4GAT1, BAP1, BCL11B, BCL2L11, BDP1, BEND6, BEST1, BHMT2, BICD1, BICD2, BID, BLVRB, BMP1, BMPR2, BRD3, BRD9, BST1,
BST2, BTK, BTLA, C1QB, C1QTNF5, C1S, CAD, CALD1, CALHM6, CALML4, CALN1, CAMK2N1, CAMSAP1, CAP1, CAPS2, CAVIN1, CBR3, CCDC28B, CCDC3, CCDC80, CCK, CCL2, CCL21, CCN5, CCR6,
CCR7, CCS, CD109, CD14, CD180, CD200, CD247, CD28, CD38, CD3D, CD3G, CD55, CD6, CD86, CDC20, CDC42EP1, CDH11, CDH3, CDK12, CEACAM21, CEP68, CEP85, CEP89, CFHR1, CFHR2,
CHI3L1, CHML, CIITA, CLDN11, CLDN15, CLDN5, CLEC11A, CLEC4A, CLEC4E, CLEC7A, CLIC5, CLMN, CLTB, CNN1, CNR1, COL12A1, COL14A1, COL1A1, COL1A2, COL3A1, COL4A1, COL5A1, COL5A2, COL6A5, COLGALT1,
COMMD5, COPE, CORO1A, CORO2A, COTL1, CPXM2, CRELD1, CRIP1, CRISPLD1, CRTAM, CSF2RA, CSF2RB, CSN1S1, CST3, CST7, CTDSPL, CTHRC1, CTSB, CTSC, CTSE, CTSK, CXCL13, CXCL14, CXCL5, CXCL6,
CXCR4, CYB5B, CYBRD1, CYFIP2, CYP19A1, CYRIA, DCN, DCP1A, DCTN4, DDHD1, DELE1, DEPDC1, DFFB, DGAT1, DGKD, DGUOK, DIPK1B, DISP3, DKK3, DLGAP1, DNAAF5, DNAH3, DNAJA4, DNAJC16, DNM3,
DOCK11, DOCK6, DOCK8, DOCK9, DOK6, DPYSL3, DSE, DTX1, DUOXA1, DUSP2, DUSP6, E2F8, ECM2, ECRG4, EDIL3, EDNRA, EFEMP2, EFNA2, EFNB2, EGR2, EHD1, EHD2, EIF3B, ELAVL2, ELF4,
ELL, EMC1, ENG, ENOX2, ENTPD1, EPHA4, EPHB2, EPS8L3, ERF, EXOC7, F12, F2R, FAH, FAM91A1, FBLIM1, FBLL1, FBLN2, FBN1, FBXO32, FBXO42, FCER1A, FCHSD2, FCMR, FERMT3, FES,
FGFR2, FLT3LG, FLVCR2, FN1, FNBP1, FOXA1, FPGT-TNNI3K, FRY, FSCN1, FXYD3, FXYD5, FYB1, FYN, FZD2, GAD1, GAD2, GALNT10, GAS2L3, GBP1, GBP2, GBP3, GBP5, GCNT3, GEMIN4, GGA1,
GIMAP1, GIMAP7, GINS4, GJB2, GJB3, GJC1, GLI2, GLRX, GMFG, GNB4, GNS, GOLIM4, GPATCH2L, GPC6, GPER1, GPNMB, GPR183, GPR84, GPRC5A, GPSM2, GPX1, GREM2, GRK5, GRN, GSN,
GTF3C3, GTPBP1, GYPA, GYPB, GYPE, H2AC12, HACD4, HAVCR2, HCST, HDGFL3, HDHD3, HECTD1, HIP1R, HK2, HLA-DOB, HLX, HOXB4, HOXC6, HOXC9, HPGD, HPS1, HSD11B2, HSD17B6, HSPA1L, HSPB2,
HSPD1, HTRA2, HVCN1, HYCC2, ICAM2, IDS, IER5L, IFFO1, IFI44L, IFIT1, IFIT1B, IFITM10, IFITM2, IFITM3, IFNK, IGF2BP3, IGFBP3, IGFBP5, IGFBP7, IGSF21, IKBKG, IKZF3, IL1R2, IL21R, IL24,
IL6R, IL7R, INHBA, INIP, INPP4A, INPP5E, INSL3, INSR, INTS15, IRAG1, IRAK3, ISG15, ISG20, ITGA8, ITGA9, ITGAX, ITPR1, ITPR3, ITSN1, JADE2, JAML, KCNE3, KCNJ13, KCNK1, KCNK15,
KCNN4, KCNV2, KCTD10, KCTD20, KDM4C, KIAA0930, KIF13A, KIF26B, KIF3C, KIR2DL1, KIR2DL2, KIR2DL3, KIR2DL4, KIR2DL5A, KIR2DL5B, KIR2DP1, KIR2DS1, KIR2DS2, KIR2DS3, KIR2DS4, KIR2DS5, KIR3DL1, KIR3DL2, KIR3DL3, KIR3DP1,
KIR3DS1, KLF4, KLHDC4, KLHL1, KLK10, KLRB1, KMT2A, KRT19, KRT40, KYNU, L1TD1, LACTB, LAMA3, LAMTOR4, LARS2, LAT2, LCK, LCN8, LGALS3, LGALS4, LHX6, LILRA5, LIX1L, LMO4, LMO7,
LMOD1, LOX, LOXL1, LOXL2, LPAR5, LPCAT1, LPCAT4, LPP, LRP1, LRRC31, LRRC37A, LRRC37A2, LRRC37A3, LRRC37B, LRRC66, LRRC8A, LRRFIP1, LRRK1, LST1, LTBP4, LUC7L, LUM, LXN, LY6E, LY75,
LY75-CD302, LY96, LYG1, LYL1, LYST, MACF1, MACROH2A1, MAF, MALL, MAP1B, MAP2K7, MAP3K6, MAP4, MAPKBP1, MARCO, MAST4, MDK, MEA1, MED12, MEGF6, MELTF, MEOX1, METAP1D, MFAP2, MFAP4,
MFAP5, MFRP, MGLL, MGP, MICALL2, MICOS10-NBL1, MIER1, MISFA, MMP11, MMP28, MNDA, MOGAT1, MORC2, MR1, MRC1, MRM1, MRPL41, MRTFA, MS4A4A, MS4A4E, MS4A6A, MS4A6E, MS4A7, MSR1, MSRB3,
MTCL2, MTG2, MTMR11, MTMR14, MUC13, MUC5AC, MX1, MX2, MYH10, MYH11, MYLK, MYOF, MZB1, NABP1, NAGA, NAIP, NAPRT, NAV1, NBL1, NCF1, NCF1B, NCF1C, NCF2, NCF4, NCKAP5L,
NCOR2, NCR1, NDC80, NDRG1, NENF, NEURL1B, NEURL2, NFAT5, NFATC2, NFKBIE, NHS, NHSL2, NINJ2, NKTR, NLRC3, NOG, NOX4, NPHP4, NQO1, NR1I2, NR2F2, NR6A1, NRP1, NRP2, NRXN2,
NSFL1C, NSMCE4A, NSUN4, NT5E, NTHL1, NTNG1, NUAK1, NUP62, ORC6, OSBPL10, OSCAR, OTUD7B, OXLD1, P2RX5, PALLD, PAPLN, PARD6G, PARPBP, PAX5, PBX2, PCDH18, PCDH19, PCDHGA4, PCNX2, PCOLCE,
PCOLCE2, PCSK5, PCSK7, PDCD6, PDE1C, PDE4B, PDE7A, PDK3, PDLIM7, PDZD2, PECAM1, PFKFB1, PFKFB3, PFKP, PGLS, PHC2, PHF21A, PHLDA2, PHLPP1, PHYKPL, PIGG, PIK3C2A, PIK3C3, PIK3IP1, PIP5K1C,
PIR, PKD2L2, PKDCC, PLA2G6, PLAC8, PLAU, PLCB4, PLIN5, PLXDC2, PLXNA1, PMEPA1, PML, PNMA1, POGLUT2, POLN, POR, POSTN, POU2F3, PPARG, PPIL2, PPP1R12B, PPP1R14A, PPP2R3C, PRDM6, PRELP,
PRKCB, PRKD1, PRKD3, PRMT2, PRND, PROCR, PROS1, PRPF40B, PRPH, PRR14L, PRR15, PRRC2C, PSMB8, PSMD11, PSMD8, PTGDR, PTGDS, PTPA, PTPN14, PTPN22, PTPRC, PVR, PVRIG, PYHIN1, QKI,
RAB12, RAB31, RAB34, RAF1, RALBP1, RANGRF, RAP2B, RAPGEF2, RAPH1, RARRES1, RASA2, RASEF, RASGEF1B, RASGRF2, RBM10, RCN3, RCSD1, RETN, REX1BD, RGS19, RHCE, RHD, RHOB, RHOT2, RIN3,
RNASE2, RNASE3, RNASET2, RND1, RNF130, RNF150, RNF207, RNF213, RNF4, RRAD, RRAS, RUFY3, RUNX1T1, RUNX3, RUVBL1, RYR1, S100A10, S100A6, S100Z, SAA1, SAA2, SAMD14, SAMSN1, SCD, SCN4B,
SCO2, SDS, SEC23IP, SELPLG, SEMA4C, SEMA7A, SERHL, SERHL2, SERPINH1, SFI1, SFN, SFRP2, SH2D1A, SH2D3C, SH3BGRL3, SH3BP2, SH3GL1, SH3KBP1, SIM2, SIRAL2, SIRT5, SLAMF7, SLAMF8, SLC10A4, SLC15A3,
SLC24A3, SLC25A42, SLC35F6, SLC44A1, SLC5A6, SLC6A11, SLC8A1, SLCO3A1, SLF2, SLFN11, SLFN13, SLFN5, SLX1A, SLX1B, SMARCA4, SMIM17, SMOC2, SNAI2, SNCAIP, SNCG, SNX31, SNX5, SOBP, SOCS3, SOX11,
SP140, SP140L, SPARC, SPATA32, SPDEF, SPIRE2, SPON1, SPTAN1, SPTB, SPTBN1, SRGAP2, SRPX2, SSBP2, STAT1, STK10, STK17B, STK24, STK38, STK4, STON2, STX17, STX1A, STX4, STYK1, SULF1,
SULF2, SUSD2, SV2B, SVEP1, SYDE1, SYNE1, SYNE3, SYTL2, SYTL3, TAB1, TACC1, TACC3, TADA1, TAF1C, TAFA5, TAGLN, TANC1, TANGO2, TAOK1, TBCB, TBX15, TBX18, TCF3, TCF4, TCF7L2,
TENT5A, TFEC, TGFBI, TH, THBS2, THEMIS2, TIMP3, TLE1, TLR4, TLR8, TMC8, TMCC1, TMCC2, TMEM129, TMEM132A, TMEM170A, TMEM204, TMEM255A, TMEM259, TMEM273, TMEM45B, TMEM87A, TMPRSS4, TMTC3, TNFAIP2,
TNFAIP6, TNFRSF17, TNFRSF1B, TNFSF8, TNIP2, TNK2, TNNI3K, TNS1, TNXA, TNXB, TOE1, TOMM40L, TOP2A, TP63, TPGS1, TPK1, TPM2, TPM4, TRA2B, TRABD2B, TRADD, TRAF3IP3, TRAF4, TRAFD1, TRAT1,
TRIM14, TRIM38, TRIO, TSC22D2, TSEN2, TSHZ2, TSKU, TSPAN10, TUBA1A, TUT7, TXLNB, TXN, UBN1, UCP2, UGCG, UNC93B1, UPP1, UQCC5, USP36, VAPB, VCAN, VDR, VKORC1L1, VNN1, VPS13D,
VPS37A, VPS9D1, VSTM4, WBP1L, WDR1, WDR24, WDR46, WHR1, WNT11, WNT2, WT1, XAB2, XAF1, YLPM1, YTHDC1, YWHAB, ZBTB40, ZCCHC24, ZEB2, ZFP92, ZIC1, ZKSCAN7, ZMYM2, ZMYM5, ZNF207,
ZNF395, ZNF408, ZNF446, ZNF521, ZNF532, ZNF575, ZNF592, ZNF770, ZNF852, ZNRF1, ZPBP, ZSCAN18, ZSWIM7, ZSWIM8, ZYX

Set: PMC9643577-Table2.XLSX-Up-male-Unnamed 3
Study: PMC9643577
